# mitochondrial envelope

Organism: Xenopus tropicalis
Source: Gene Ontology annotations
Aspect: cellular component
Further genes annotated only to more specific terms: 503
Evidence codes: IBA biological aspect of ancestor; IEA electronic annotation

The double lipid bilayer enclosing the mitochondrion and separating its contents from the cell cytoplasm; includes the intermembrane space.

Genes annotated directly: located in, IEA (7):
bnip3 bnip3l cox5b cox5b.2 immt sdhd tomm20

Genes annotated directly: is active in, IBA (4):
fkbp8, LOC100492768, slc25a20, slc25a20l

Identifier: GO:0005740
Parent terms: is a organelle envelope; part of mitochondrion
Child terms with annotated genes: mitochondrial permeability transition pore complex (2); mitochondrial intermembrane space (43); mitochondrial membrane (487)
